Transcription factor: MKX (mohawk homeobox)
Species: Homo sapiens
Database: ChEA3 tissue library, innate immunity
Content: genes co-expressed with the factor in samples of this tissue

Co-expressed genes (300):
HHIPL1, PRDM12, RP11-552J9.1, RP11-348M3.6, OR4K2, XTBD1P2, CTD-3093B17.2, MTCO1P56, TEX13D, RP11-652G5.2, PRSS2, RP11-59H7.1, RP11-73M18.11, KIF4CP, RP3-455H14.1, AC013470.8, AGGF1P10, CTB-2L9.1, CTC-505O3.1, RPL17P37, RP11-363I22.3, IGLV3-12, RP11-451O13.1, HMGN1P8, CABP5,
PGM5P4, RP11-640N20.1, IGLV3-1, RP11-804F13.2, HNF1B, RP11-266L9.3, RP11-755J8.1, C9orf43, DMRTC2, UBE2D3P2, RP11-289I10.2, BCL6B, MTMR8, RP11-212P7.1, TRIM62, FAM194C, BEND3P1, RPL13AP23, RP11-401N16.2, ZNF616, RP11-38C17.1, SLC25A42, AL356289.1, RP11-114F3.2, CADPS2,
PRSS1, EGF, PCDHGC5, WDR5B, APOM, RTTN, RP11-98J23.1, POM121L1P, ADCY10, DSCAML1, MRPS21P9, EEF1B2P1, SLC6A16, UBA52P7, MAST3, PALB2, KRT42P, RP11-345J4.6, RP11-192C21.1, PRSS55, CYP3A7, PCDHGB2, GPR75, GYPE, KRT18P41,
PRAMENP, CH17-125A10.1, RP11-727F15.14, RP3-472M2.2, RP11-175P13.3, DOC2GP, RP11-167N24.3, IGHV3-74, STPG2, SULT2B1, DNAJB7, RP11-6B6.3, BMS1P7, RP11-1012A1.4, RPL30P14, DUX4L19, ZNF382, PMP2, C16orf82, ECT2L, LIN9, EEF1AKMT2, ZNF138, IGHJ6, PABPC1P1,
LBHD1, H1-12P, AC092106.1, CHIAP2, POMT1, TBC1D27P, KLHL11, COL4A4, G6PC2, DUSP8P5, ADAMTSL2, IGLC5, PFN4, VWA2, KCNQ5, ZSCAN22, AC005300.5, DUX4, ANGPTL1, EGFL6, HMGN1P10, TARS2, HNRNPA1P3, ITSN2, RP11-255H23.2,
SULT1C5P, AC006987.4, MGAT4EP, CPXM2, RP11-791G16.2, RP11-613M5.2, ASB15, RP11-333E13.2, ADCY10P1, SPDYE9, RGS22, ADAMTSL5, NEURL1, RPL7AP26, MPIG6B, SMIM15, RP11-102M11.1, ZNF570, GLUD1P3, PIGO, CCDC13, SPDYE11, MTRNR2L5, EXOC2, FOXO1,
BBS12, GYPA, ZNF574, CCDC28A-AS1, TP53I11, KRABD5, IGLC1, FLT4, FAAHP1, TMPRSS7, MED15P9, TTN, MMS19, WFDC12, ZCWPW2, IGSF9B, RNF123, RADX, AIPL1, BHMT2, RBPMS, SMYD5, PTPRVP, SLC47A2, SYDE1,
DLX6, HYLS1, TERF1, MRPL53P1, RNF216P1, GDF5, RP1-223H12.5, RPS18P12, DDX20, CTA-276O3.4, AGGF1P8, APOBEC3C, EFHD1, TBC1D5, AGAP12P, CTD-3138B18.4, PDGFRA, PRUNE1, LRRC56, RBM45, ZBTB14, LCE2A, TPTE2P1, NOL10, CUZD1,
DPT, CCKAR, LHX8, NCBP1, HSPB6, PCSK9, WDR70, TWIST2, ISLR, ASPN, PSG1, KIZ, CRCP, PAX9, RP11-701H24.9, CYP39A1, JPH3, FUT6, DCN, TMEM232, FADS6, TIAM2, SVEP1, PAMR1, PCOLCE,
RP11-175B9.3, XG, CCL11, FBN2, PRRX1, RP11-345P4.6, FBXO2, CSNK1A1P1, FMOD, RP11-261C10.7, SDHAP1, VPS13B, F10, UBE2Q2P2, CCDC148, OR10A6, PODN, MED21, RP6-218J18.2, PCSK7, BICDL2, UBR7, NPM1P17, AC019109.1, DRC12,
FCRL1, AGFG2, TSPAN31, SLC25A38, DHRS1, ABI3BP, RP11-778D9.4, DNAH12, RP11-96O20.4, ACBD6, FOXF2, UNC45A, SLC18A1, RP11-179A10.2, CREB1, COL6A6, RP11-390M11.1, KLF2P2, HSPB2, NCOA5, ELOCP33, GJD4, FGF5, AKAP10, TFCP2,
LRRFIP1P1, STPG1, AC005086.1, PSG9, HIF1AN, CLMP, SLC25A41, CD300LD, RPS20P22, AACSP1, FST, SULT2A1, NLRP10, PCDHGA6, PTGFR, COL9A1, RNF222, THBS3, MAP4K1, OMD, HAND2, LMBR1, IGHVII-23-1, NUDT4B, NUDT4P2
